# enteroendocrine cell

Organism: Drosophila melanogaster
Source: FlyBase phenotype annotations (phenotypic class, or the anatomical structure affected)

Diploid endocrine cell which is part of the adult or larval midgut epithelium.

Genes whose perturbation gives this phenotype (11):
- sina (seven in absentia): sina<2> (adult stage, somatic clone) PMID:29276156; sina<3> (adult stage, somatic clone) PMID:29276156
- trx (trithorax): trx<E2> (increased number) PMID:33724181
- phyl (phyllopod): phyl<2245> (adult stage, somatic clone) PMID:29276156
- Atg16 (Autophagy-related 16): Atg16<d67> (adult stage) PMID:28982685; Atg16<MI00187> (adult stage) PMID:28982685; Atg16<d129> (adult stage) PMID:28982685
- Tsc1 (Tsc1): Tsc1<Q87X> (somatic clone) PMID:23843608; Tsc1<R453X> (somatic clone) PMID:23843608
- Cat (Catalase): Cat<n1> (increased number) PMID:18284659
- Sox21a (Sox21a): Sox21a<6> (somatic clone) PMID:26690827
- Oatp74D (Organic anion transporting polypeptide 74D): Oatp74D<Δ4> (P-stage, decreased number, somatic clone) PMID:38096823
- Eip93F (Ecdysone-induced protein 93F): Eip93F<Δ2> (P-stage, decreased number, somatic clone) PMID:38096823
- usp (ultraspiracle): usp<2> (P-stage, decreased number, somatic clone) PMID:38096823; usp<3> (P-stage, decreased number, somatic clone) PMID:38096823
- gig (gigas): gig<56> (somatic clone) PMID:23843608; gig<192> (somatic clone) PMID:23843608

Further genes annotated to more specific terms (10):
Targ, ct, BubR1, Sara, CG32547, Sox100B, dsh, GATAe, kis, PGRP-LC

Identifier: FBbt:00007038
Synonyms: ee
Parent terms: is a epithelial cell; is a endocrine cell; part of midgut epithelium
Child terms with annotated genes: adult enteroendocrine cell (10)
